translation release factor activity
Sus scrofa, Gene Ontology annotations

Involved in catalyzing the release of a nascent polypeptide chain from a ribosome.

Identifier: GO:0003747
Parent terms: is a translation termination factor activity
Child terms with annotated genes: translation release factor activity, codon specific (3); translation release factor activity, codon nonspecific (1)
Aspect: molecular function
Evidence codes: IBA biological aspect of ancestor; IEA electronic annotation

Genes annotated directly (2):
- GSPT1 (G1 to S phase transition 1): enables, IBA; IEA
- GSPT2 (G1 to S phase transition 2): enables, IBA; IEA

Genes annotated directly: enables, IEA (5):
- MTRF1 (mitochondrial translation release factor 1)
- MTRF1L (mitochondrial translation release factor 1 like)
- ETF1 (eukaryotic translation termination factor 1)
- MRPL58 (mitochondrial ribosomal protein L58)
- MTRFR (mitochondrial translation release factor in rescue)
